# ABC-type sterol transporter activity

Organism: Danio rerio
Source: Gene Ontology annotations
Aspect: molecular function
Evidence codes: IBA biological aspect of ancestor

Enables the transfer of a solute or solutes from one side of a membrane to the other according to the reaction: ATP + H2O + sterol(in) = ADP + phosphate + sterol(out).

Genes annotated directly (1):
- abcg4a (ATP binding cassette subfamily G member 4a): enables, IBA

Identifier: GO:0034041
Parent terms: is a ATPase-coupled lipid transmembrane transporter activity; is a ABC-type transporter activity
